# P0 spindle rotation failure early emb WBPhenotype:0001108

Organism: Caenorhabditis elegans
Source: WormEnrichr library Phenotypes WormBase 2018
Set type: genes associated with a phenotype

Genes (15):
rnr-2, lrg-1, cpsf-2, knl-3, ptr-2, mbk-2, rpn-3, wdr-20, npp-1, let-99, mom-2, cpsf-4, ZK1127.5, zyg-11, aos-1
